metal resistance: increased (copper(2+))
Candida albicans SC5314, Candida Genome Database phenotype annotations

Parent terms: is a metal resistance: increased

Genes whose perturbation gives this phenotype (9):
- CRZ2 (Crz2p): null, homozygous diploid, systematic mutation set, strongly resistant PMID:20041210
- CAALFM_C102720WA (uncharacterized protein): null, homozygous diploid, systematic mutation set, strongly resistant PMID:20041210
- HAP43 (Hap43p): null, homozygous diploid, systematic mutation set, strongly resistant PMID:20041210
- HAP5 (Hap5p): null, homozygous diploid, systematic mutation set, strongly resistant PMID:20041210
- HAP2 (Hap2p): null, homozygous diploid, systematic mutation set, strongly resistant PMID:20041210
- CAS5 (Cas5p): null, homozygous diploid, systematic mutation set, strongly resistant PMID:20041210
- ISW2 (DNA translocase): null, homozygous diploid, systematic mutation set, strongly resistant PMID:20041210
- PHO4 (phosphate-sensing transcription factor): null, homozygous diploid, systematic mutation set, strongly resistant PMID:20041210
- HAP31 (Hap31p): null, homozygous diploid, systematic mutation set, strongly resistant PMID:20041210
